GO term: soft palate development
Species: Mus musculus
Database: Gene Ontology annotations
Description: The biological process whose specific outcome is the progression of the soft palate from an initial condition to its mature state. This process begins with the formation of the structure and ends with the mature structure, whatever form that may be including its natural destruction. The soft palate is the posterior portion of the palate extending from the posterior edge of the hard palate.
Identifier: GO:0060023
Synonyms: palatum molle development; velum palatum development
Parent terms: is a animal gross anatomical part developmental process; part of secondary palate development
Aspect: biological process
Evidence codes: IEA electronic annotation; IMP mutant phenotype; ISO sequence orthology; ISS sequence or structural similarity

Genes annotated directly (6):
- Arl15 (ADP-ribosylation factor-like 15): acts upstream of or within, IMP PMID:37773757
- Col11a2 (collagen, type XI, alpha 2): involved in, ISO
- Foxe1 (forkhead box E1): involved in, IEA; ISO
- Sox11 (SRY (sex determining region Y)-box 11): involved in, IMP PMID:15254231
- Tbx1 (T-box 1): involved in, ISS; ISO; ISS PMID:9268629
- Tshz1 (teashirt zinc finger family member 1): acts upstream of or within, IMP (results in development of palatal shelf) PMID:17586487
